Organism: Homo sapiens
Source: Harmonizome dataset GO Biological Process Annotations 2015
Set type: biological process

Genes (60):
- SEMG1 (semenogelin 1)
- OXSR1 (oxidative stress responsive kinase 1)
- CABP1 (calcium binding protein 1)
- SLC30A1 (solute carrier family 30 member 1)
- DRD2 (dopamine receptor D2)
- OAZ1 (ornithine decarboxylase antizyme 1)
- TCAF2 (TRPM8 channel associated factor 2)
- ANO9 (anoctamin 9)
- KCNRG (potassium channel regulator)
- THBS1 (thrombospondin 1)
- DRD3 (dopamine receptor D3)
- OAZ2 (ornithine decarboxylase antizyme 2)
- ACTN2 (actinin alpha 2)
- CAV3 (caveolin 3)
- TWIST1 (twist family bHLH transcription factor 1)
- PPIF (peptidylprolyl isomerase F)
- GNB5 (G protein subunit beta 5)
- FKBP1A (FKBP prolyl isomerase 1A)
- SPINK1 (serine peptidase inhibitor Kazal type 1)
- ATP1A2 (ATPase Na+/K+ transporting subunit alpha 2)
- OAZ3 (ornithine decarboxylase antizyme 3)
- CAV1 (caveolin 1)
- SLN (sarcolipin)
- ANK3 (ankyrin 3)
- TRDN (triadin)
- COMMD1 (copper metabolism domain containing 1)
- CRBN (cereblon)
- DRD4 (dopamine receptor D4)
- RNF207 (ring finger protein 207)
- CASQ2 (calsequestrin 2)
- CLIC2 (CLIC family member 2)
- STK39 (serine/threonine kinase 39)
- PLN (phospholamban)
- CTTNBP2NL (CTTNBP2 N-terminal like)
- ADRA2A (adrenoceptor alpha 2A)
- APOA2 (apolipoprotein A2)
- TLR9 (toll like receptor 9)
- FGF12 (fibroblast growth factor 12)
- PKD2 (polycystin 2, transient receptor potential cation channel)
- AKT1 (AKT serine/threonine kinase 1)
- KCNH2 (potassium voltage-gated channel subfamily H member 2)
- NHERF1 (NHERF family PDZ scaffold protein 1)
- NEDD4L (NEDD4 like E3 ubiquitin protein ligase)
- FKBP1B (FKBP prolyl isomerase 1B)
- KCNE5 (potassium voltage-gated channel subfamily E regulatory subunit 5)
- KEL (Kell metallo-endopeptidase (Kell blood group))
- EPO (erythropoietin)
- AKT2 (AKT serine/threonine kinase 2)
- APOC3 (apolipoprotein C3)
- GSTO1 (glutathione S-transferase omega 1)
- SRI (sorcin)
- CRHR1 (corticotropin releasing hormone receptor 1)
- MMP9 (matrix metallopeptidase 9)
- TRIM27 (tripartite motif containing 27)
- GSTM2 (glutathione S-transferase mu 2)
- IRS2 (insulin receptor substrate 2)
- CAMK2D (calcium/calmodulin dependent protein kinase II delta)
- CAB39 (calcium binding protein 39)
- PRKCE (protein kinase C epsilon)
- PIK3C2A (phosphatidylinositol-4-phosphate 3-kinase catalytic subunit type 2 alpha)

Set: negative regulation of transmembrane transport
Any process that stops, prevents, or reduces the frequency, rate or extent of the directed movement of a solute from one side of a membrane to the other. (Gene Ontology, GO_0034763)
Link: http://amigo.geneontology.org/amigo/term/GO:0034763
